Phenotype: mitotic spindle organization
Species: Danio rerio
Database: ZFIN single-gene phenotypes, by affected structure or process
Description: A process that is carried out at the cellular level which results in the assembly, arrangement of constituent parts, or disassembly of the microtubule spindle during a mitotic cell cycle.
Identifier: GO:0007052
Synonyms: mitotic spindle organisation; spindle organization and biogenesis during mitosis
Parent terms: is a spindle organization; is a microtubule cytoskeleton organization involved in mitosis
Child terms with annotated genes: mitotic spindle elongation (1); mitotic spindle assembly (3)
Aspect: biological process

Genes whose perturbation gives this phenotype (4):
- sass6 (SAS-6 centriolar assembly protein): (disrupted) sass6<p37mfa/+> (AB/TU) ZDB-PUB-071029-7
- espl1 (extra spindle pole bodies like 1, separase): (process quality) espl1<cz280/cz280> (WIK) ZDB-PUB-070122-27
- cenph (centromere protein H): (disrupted) cenph<tsu055Gt/tsu055Gt> ZDB-PUB-100625-28
- mybl2b (MYB proto-oncogene like 2b): (process quality) mybl2b<cz226/cz226> (WIK) ZDB-PUB-050913-4

Further genes annotated to more specific terms (3):
ewsr1a pdcd2 plk1
